# 4930579G24Rik

Organism: Mus musculus
Source: miEAA, NPInter mature

microRNAs (9):
- mmu-miR-132-3p
- mmu-miR-20a-3p
- mmu-miR-212-3p
- mmu-miR-382-3p
- mmu-miR-574-3p
- mmu-miR-672-5p
- mmu-miR-706
- mmu-miR-743a-3p
- mmu-miR-743b-3p
